Organism: Macaca mulatta
Source: Gene Ontology annotations
Aspect: molecular function
Evidence codes: IBA biological aspect of ancestor; IEA electronic annotation

Genes annotated directly (1):
- GLDC (glycine decarboxylase): enables, IBA; IEA

GO term: glycine dehydrogenase (decarboxylating) activity
Catalysis of the reaction: N(6)-[(R)-lipoyl]-L-lysyl-[glycine-cleavage complex H protein] + glycine + H+ = N(6)-[(R)-S(8)-aminomethyldihydrolipoyl]-L-lysyl-[glycine-cleavage complex H protein] + CO2.
Identifier: GO:0004375
Parent terms: is a oxidoreductase activity, acting on the CH-NH2 group of donors, disulfide as acceptor
